GO term: eukaryotic translation initiation factor 2B complex
Species: Xenopus tropicalis
Database: Gene Ontology annotations
Description: A multisubunit guanine nucleotide exchange factor which catalyzes the exchange of GDP bound to initiation factor eIF2 for GTP, generating active eIF2-GTP. In humans, it is composed of five subunits, alpha, beta, delta, gamma and epsilon.
Identifier: GO:0005851
Synonyms: eIF-2B; eif2B
Parent terms: is a guanyl-nucleotide exchange factor complex; part of cytoplasm
Aspect: cellular component
Evidence codes: IBA biological aspect of ancestor; IEA electronic annotation

Genes annotated directly (5):
- eif2b1 (eukaryotic translation initiation factor 2B subunit alpha): part of, IEA; IBA
- eif2b2 (eukaryotic translation initiation factor 2B subunit beta): part of, IEA; IBA
- eif2b3 (eukaryotic translation initiation factor 2B subunit gamma): part of, IBA
- eif2b4 (eukaryotic translation initiation factor 2B subunit delta): part of, IEA; IBA
- eif2b5 (eukaryotic translation initiation factor 2B subunit epsilon): part of, IBA
